Organism: Bos taurus
Source: Gene Ontology annotations
Aspect: biological process
Evidence codes: IBA biological aspect of ancestor; IEA electronic annotation; ISS sequence or structural similarity

Genes annotated directly (6):
- CLEC4D (C-type lectin domain family 4 member D): involved in, IBA; IEA
- CX3CR1 (C-X3-C motif chemokine receptor 1): involved in, ISS; IEA
- CLEC4E (C-type lectin domain family 4 member E): involved in, IBA; IEA
- CLEC7A (C-type lectin domain containing 7A): involved in, ISS
- CLEC4A (C-type lectin domain family 4 member A): involved in, IBA
- CLEC6A (C-type lectin domain containing 6A): involved in, ISS; IBA

Genes annotated directly: involved in, IEA (5):
CARD9 DEFB114 GAPDH MYO1F PLCG2

GO term: antifungal innate immune response
An defense response against a fungus mediated through an innate immune response. An innate immune response is mediated by germline encoded components that directly recognize components of potential pathogens.
Identifier: GO:0061760
Parent terms: is a innate immune response; is a defense response to fungus
